Organism: Homo sapiens
Source: Enrichr library DisGeNET
Set type: genes associated with a disease
Resource: https://www.disgenet.org

Genes (85):
INF2 TRPV4 HNRNPA1 HNRNPA2B1 GJB1 ACTA1 BIN1 AIFM1 C19orf12 GAN NDRG1 COL7A1 SLC5A7 AARS1 DHH SBF2 TIA1 MFN2 PNPLA6 GDAP1 SPTLC2 DNM2 HSPB8 ANO5 EGR2
MED25 NEFL ATP7A DYNC1H1 JPH1 MTMR2 ANG TYMP SOX10 DCAF8 COL6A1 MYOT LMNA SYT2 COL6A3 RAB7A DES VCP MYH14 CRYAB RRM2B ABCA1 PLEKHG5 LRSAM1 DGUOK
MYH7 LITAF POLG FLVCR1 NAGA TTN-AS1 GNE SIGMAR1 HSPB1 SH3TC2 GARS1 SPTLC1 KIF1B PTRH2 MPZ BSCL2 TTN MATR3 DCTN1 SACS IGHMBP2 PRX PABPN1 FIG4 COL6A2
YARS1 REEP1 PRPS1 RAX2 PMP22 SETX HK1 SPG11 DYSF MPV17

Gene list: Distal limb muscle weakness due to peripheral neuropathy
